# Global developmental delay-severe feeding difficulties-short stature-multiple congenital anomalies syndrome

Organism: Homo sapiens
Source: Orphanet rare diseases and associated genes

Associated genes (1):
- RYBP (RING1 and YY1 binding protein): disease-causing germline mutation(s), PMID:39891528

Identifier: ORPHA:730355
Parent terms: is a Multiple congenital anomalies/dysmorphic syndrome-intellectual disability; is a Genetic multiple congenital anomalies/dysmorphic syndrome-intellectual disability
